endodermal cell differentiation (GO:0035987)
Homo sapiens, miEAA, GO Annotations indirect mature

microRNAs (383):
hsa-miR-33a-5p, hsa-miR-3943, hsa-miR-93-5p, hsa-miR-152-3p, hsa-miR-548o-5p, hsa-miR-92b-3p, hsa-miR-548ac, hsa-miR-210-3p, hsa-miR-6822-3p, hsa-miR-3065-3p, hsa-miR-4722-5p, hsa-miR-548h-5p, hsa-miR-4727-3p, hsa-miR-509-5p, hsa-miR-181b-5p, hsa-miR-219a-5p, hsa-miR-3143, hsa-miR-186-3p, hsa-miR-548x-5p, hsa-miR-34a-5p, hsa-miR-17-5p, hsa-miR-526b-3p, hsa-miR-548am-5p, hsa-miR-33b-3p, hsa-miR-524-5p,
hsa-miR-6760-5p, hsa-miR-4445-5p, hsa-miR-3927-3p, hsa-miR-194-5p, hsa-miR-520h, hsa-miR-559, hsa-let-7g-3p, hsa-miR-1200, hsa-miR-29b-2-5p, hsa-miR-548d-5p, hsa-miR-6768-5p, hsa-miR-21-5p, hsa-miR-4720-3p, hsa-miR-377-5p, hsa-let-7d-5p, hsa-miR-591, hsa-miR-146a-5p, hsa-miR-548p, hsa-miR-615-3p, hsa-miR-26a-5p, hsa-miR-548ah-3p, hsa-miR-3928-3p, hsa-miR-181a-5p, hsa-let-7c-5p, hsa-miR-335-5p,
hsa-miR-3529-3p, hsa-miR-3667-5p, hsa-miR-6869-5p, hsa-miR-548ae-5p, hsa-miR-10a-3p, hsa-miR-6875-3p, hsa-miR-103a-2-5p, hsa-miR-204-5p, hsa-miR-935, hsa-miR-493-5p, hsa-miR-124-3p, hsa-miR-6511b-5p, hsa-miR-10b-5p, hsa-miR-548t-3p, hsa-miR-26b-5p, hsa-miR-520b-3p, hsa-miR-4533, hsa-miR-190a-3p, hsa-miR-485-5p, hsa-miR-5004-5p, hsa-miR-506-5p, hsa-miR-4738-3p, hsa-let-7b-5p, hsa-let-7a-5p, hsa-miR-451a,
hsa-miR-675-3p, hsa-miR-629-3p, hsa-miR-574-5p, hsa-miR-33b-5p, hsa-miR-548ar-3p, hsa-miR-4691-5p, hsa-miR-324-5p, hsa-miR-7160-5p, hsa-miR-4458, hsa-miR-3973, hsa-miR-548bb-3p, hsa-miR-3121-3p, hsa-miR-365a-5p, hsa-miR-4663, hsa-miR-6830-3p, hsa-miR-3978, hsa-miR-564, hsa-miR-5702, hsa-miR-4667-3p, hsa-miR-6810-3p, hsa-miR-539-5p, hsa-miR-222-5p, hsa-miR-375-3p, hsa-miR-4469, hsa-miR-520g-3p,
hsa-miR-1245b-3p, hsa-miR-365b-5p, hsa-miR-548bb-5p, hsa-miR-548aq-5p, hsa-miR-6858-3p, hsa-miR-16-5p, hsa-miR-6876-5p, hsa-miR-155-5p, hsa-miR-548ap-3p, hsa-miR-6720-5p, hsa-miR-125a-5p, hsa-miR-2276-5p, hsa-miR-1252-3p, hsa-miR-2052, hsa-miR-16-1-3p, hsa-miR-548au-5p, hsa-miR-200c-3p, hsa-miR-31-3p, hsa-miR-30a-3p, hsa-miR-23b-3p, hsa-miR-4712-3p, hsa-miR-98-5p, hsa-miR-3662, hsa-miR-6878-5p, hsa-miR-122-5p,
hsa-miR-199b-5p, hsa-miR-148a-3p, hsa-miR-508-3p, hsa-miR-335-3p, hsa-miR-20b-5p, hsa-miR-4782-3p, hsa-miR-4284, hsa-miR-320a-3p, hsa-miR-3658, hsa-miR-548h-3p, hsa-miR-6807-5p, hsa-miR-548j-5p, hsa-miR-633, hsa-miR-143-3p, hsa-miR-4789-5p, hsa-miR-6516-5p, hsa-miR-107, hsa-miR-548ap-5p, hsa-miR-3130-5p, hsa-miR-4309, hsa-miR-6857-5p, hsa-miR-6846-3p, hsa-miR-193b-3p, hsa-miR-10a-5p, hsa-miR-373-3p,
hsa-miR-6086, hsa-miR-520d-5p, hsa-miR-19a-5p, hsa-miR-590-3p, hsa-miR-6804-3p, hsa-miR-548ab, hsa-miR-548b-5p, hsa-miR-5688, hsa-miR-6811-5p, hsa-miR-186-5p, hsa-miR-19b-2-5p, hsa-miR-6815-3p, hsa-miR-548y, hsa-miR-4252, hsa-miR-9-3p, hsa-miR-1301-3p, hsa-miR-4695-5p, hsa-miR-223-5p, hsa-miR-4804-3p, hsa-miR-215-5p, hsa-miR-6512-3p, hsa-miR-188-5p, hsa-miR-551b-5p, hsa-miR-148b-3p, hsa-miR-548as-5p,
hsa-miR-92a-3p, hsa-miR-22-3p, hsa-miR-1304-5p, hsa-let-7a-2-3p, hsa-miR-4649-3p, hsa-miR-1297, hsa-miR-520a-3p, hsa-miR-29a-3p, hsa-let-7g-5p, hsa-miR-3688-3p, hsa-miR-4450, hsa-miR-6749-3p, hsa-miR-106a-5p, hsa-miR-221-3p, hsa-miR-6764-3p, hsa-miR-3939, hsa-miR-545-3p, hsa-miR-30c-5p, hsa-miR-4778-3p, hsa-miR-185-5p, hsa-miR-873-5p, hsa-miR-183-5p, hsa-miR-106b-5p, hsa-miR-4433a-3p, hsa-miR-3921,
hsa-miR-133a-3p, hsa-miR-5582-5p, hsa-miR-4257, hsa-miR-4266, hsa-miR-3191-5p, hsa-miR-30e-3p, hsa-miR-302b-3p, hsa-miR-3915, hsa-miR-142-3p, hsa-miR-199a-5p, hsa-miR-548g-5p, hsa-miR-20a-5p, hsa-miR-302e, hsa-miR-125b-5p, hsa-miR-548i, hsa-miR-32-5p, hsa-miR-4261, hsa-miR-17-3p, hsa-miR-6892-3p, hsa-miR-6792-3p, hsa-miR-6831-5p, hsa-miR-548c-5p, hsa-miR-6867-5p, hsa-miR-500a-3p, hsa-miR-29b-3p,
hsa-miR-129-5p, hsa-miR-3198, hsa-miR-196b-5p, hsa-miR-512-3p, hsa-miR-1277-5p, hsa-miR-1229-3p, hsa-miR-452-5p, hsa-miR-25-3p, hsa-miR-627-3p, hsa-miR-8052, hsa-miR-5585-5p, hsa-miR-200b-3p, hsa-miR-4451, hsa-miR-205-5p, hsa-miR-3130-3p, hsa-miR-5011-5p, hsa-miR-548am-3p, hsa-miR-892c-5p, hsa-miR-154-5p, hsa-miR-372-3p, hsa-miR-181c-5p, hsa-miR-548f-5p, hsa-miR-338-3p, hsa-miR-214-5p, hsa-miR-3194-5p,
hsa-let-7f-5p, hsa-miR-145-5p, hsa-miR-4726-3p, hsa-miR-202-3p, hsa-miR-4743-5p, hsa-miR-6079, hsa-miR-132-3p, hsa-miR-6847-3p, hsa-miR-383-3p, hsa-miR-1286, hsa-miR-181d-5p, hsa-miR-302d-3p, hsa-miR-130b-3p, hsa-miR-29c-3p, hsa-miR-1295b-3p, hsa-miR-543, hsa-miR-211-5p, hsa-miR-4262, hsa-miR-548ad-5p, hsa-miR-548ak, hsa-miR-192-5p, hsa-miR-760, hsa-miR-491-5p, hsa-miR-367-3p, hsa-miR-326,
hsa-miR-877-3p, hsa-miR-518c-5p, hsa-miR-1912-3p, hsa-miR-1295b-5p, hsa-miR-6801-3p, hsa-miR-150-5p, hsa-miR-520d-3p, hsa-miR-1296-3p, hsa-miR-6847-5p, hsa-miR-3158-3p, hsa-miR-5186, hsa-miR-24-3p, hsa-miR-642a-5p, hsa-miR-4500, hsa-miR-3202, hsa-miR-9-5p, hsa-miR-548c-3p, hsa-miR-7162-3p, hsa-let-7i-5p, hsa-miR-548as-3p, hsa-miR-147b-3p, hsa-miR-15a-5p, hsa-miR-4294, hsa-miR-370-3p, hsa-miR-3186-3p,
hsa-miR-8485, hsa-miR-203a-5p, hsa-miR-302c-3p, hsa-miR-3660, hsa-miR-15b-5p, hsa-miR-3065-5p, hsa-miR-490-5p, hsa-miR-892b, hsa-miR-648, hsa-miR-548aj-5p, hsa-miR-3120-3p, hsa-miR-30d-3p, hsa-miR-193a-3p, hsa-miR-520e-3p, hsa-miR-7977, hsa-miR-218-5p, hsa-miR-8057, hsa-let-7c-3p, hsa-miR-5586-5p, hsa-miR-4728-3p, hsa-miR-31-5p, hsa-miR-490-3p, hsa-miR-767-5p, hsa-miR-548o-3p, hsa-miR-4789-3p,
hsa-miR-133a-5p, hsa-miR-670-3p, hsa-miR-4418, hsa-miR-548aa, hsa-miR-6824-3p, hsa-miR-455-3p, hsa-miR-4482-5p, hsa-miR-548z, hsa-miR-484, hsa-miR-4438, hsa-miR-8075, hsa-miR-196a-5p, hsa-miR-5003-3p, hsa-miR-5681b, hsa-miR-1236-3p, hsa-miR-942-3p, hsa-miR-495-3p, hsa-miR-4313, hsa-miR-4526, hsa-miR-548w, hsa-miR-4433b-3p, hsa-miR-544a, hsa-miR-378a-5p, hsa-miR-708-5p, hsa-miR-6514-3p,
hsa-miR-302a-3p, hsa-miR-8077, hsa-miR-302a-5p, hsa-miR-6766-3p, hsa-miR-330-5p, hsa-miR-363-3p, hsa-miR-548ay-5p, hsa-miR-1238-3p, hsa-miR-6502-3p, hsa-miR-605-3p, hsa-miR-3199, hsa-miR-548ar-5p, hsa-miR-19b-1-5p, hsa-miR-133b, hsa-miR-6811-3p, hsa-miR-509-3-5p, hsa-miR-8055, hsa-miR-519d-3p, hsa-miR-4775, hsa-miR-548d-3p, hsa-miR-1-3p, hsa-miR-4796-3p, hsa-miR-4779, hsa-miR-6887-3p, hsa-miR-1244,
hsa-miR-140-3p, hsa-miR-4476, hsa-miR-1289, hsa-miR-4653-5p, hsa-let-7e-5p, hsa-miR-2277-3p, hsa-miR-548a-5p, hsa-miR-520c-3p
